Organism: Sus scrofa
Source: Gene Ontology annotations
Aspect: cellular component
Evidence codes: IBA biological aspect of ancestor; IEA electronic annotation; ISS sequence or structural similarity

Genes annotated directly (5):
- DES (desmin): colocalizes with, IEA | is active in, IBA | located in, IEA
- DSP (desmoplakin): colocalizes with, IBA; IEA
- KRT75 (keratin 75): part of, IEA
- NES (nestin): is active in, IBA
- VIM (vimentin): is active in, IBA | located in, IEA; ISS

Genes annotated directly: colocalizes with, IBA (4):
- EVPL (envoplakin)
- DST (dystonin)
- MACF1 (microtubule actin crosslinking factor 1)
- PPL (periplakin)

Genes annotated directly: located in, IEA (11):
- PRPH (peripherin)
- KRT18 (keratin 18)
- MNS1 (meiosis specific nuclear structural 1)
- TLK2 (tousled like kinase 2)
- KRT5 (keratin 5)
- SYNC
- GJA1 (gap junction protein alpha 1)
- A0A8W4FGV4
- JUP (junction plakoglobin)
- KRT8 (keratin 8)
- SLC1A4 (solute carrier family 1 member 4)

Genes annotated directly: is active in, IBA | located in, IEA (6):
BFSP1 BFSP2 GFAP INA NEFL NEFM

Further genes annotated to more specific terms (95):
- KRT15 (keratin 15)
- KRTAP27-1 (keratin associated protein 27-1)
- LOC100623387 (keratin, type I microfibrillar, 47.6 kDa)
- KRT26 (keratin 26)
- I3LQH1
- LOC100625858 (keratin-associated protein 13-2-like)
- LOC100155249 (keratin, type II cytoskeletal 2 oral-like)
- KRT19 (keratin 19)
- LOC100523123 (keratin, type II cuticular Hb1)
- LDLRAP1 (low density lipoprotein receptor adaptor protein 1)
- LOC100621844 (keratin, type II microfibrillar, component 7C)
- LOC100515166 (keratin, type I cytoskeletal 13)
- LOC100523670 (keratin, type II microfibrillar, component 7C)
- KRT39 (keratin 39)
- I3LR68
- KRT10 (keratin 10)
- KRT77 (keratin 77)
- LOC106507258 (keratin, type II cuticular Hb6)
- LOC110260665 (keratin, type II cytoskeletal 6A-like)
- KRT79 (keratin 79)
- KRT3 (keratin 3)
- LOC106504189 (keratin-associated protein 2-2)
- A0A287BCH5
- A0A287A7I5
- KRTAP11-1 (keratin associated protein 11-1)
- KRT17
- EPPK1 (epiplakin 1)
- F1RZX5
- A0A287AWN2
- LOC100518807 (uncharacterized LOC100518807)
- KRT82 (keratin 82)
- LOC100737483 (keratin, type II cytoskeletal 6A)
- A0A8W4FPM7
- LOC100523275 (keratin, high-sulfur matrix protein, B2A)
- KRTAP24-1 (keratin associated protein 24-1)
- KRT40 (keratin 40)
- LMNTD2 (lamin tail domain containing 2)
- LOC110256009 (keratin-associated protein 3-2)
- KRT71 (keratin 71)
- A0A286ZU26
- SACK1H (scaffolding CK1 anchoring protein H)
- LOC110255312 (keratin, type I cytoskeletal 14)
- A0A287B9E4
- KRT2 (keratin 2)
- KRT72 (keratin 72)
- LOC100623490 (uncharacterized LOC100623490)
- KRT73 (keratin 73)
- KRT25 (keratin 25)
- LOC100623393 (uncharacterized LOC100623393)
- KRT28 (keratin 28)
- KRT12 (keratin 12)
- CSNK1A1 (casein kinase 1 alpha 1)
- LOC100621639 (keratin, type II cuticular Hb6-like)
- KRT78 (keratin 78)
- KRT27 (keratin 27)
- KRT34 (keratin 34)
- KRT23 (keratin 23)
- A0A287BBT4
- A0A5G2RJ22
- A0A287BH52
- NEFH (neurofilament heavy chain)
- KRT4 (keratin 4)
- LOC100621351 (keratin, type II cytoskeletal 5-like)
- KRT74 (keratin 74)
- KRT84 (keratin 84)
- LOC100525573 (keratin, type II cuticular Hb5-like)
- LOC100516036 (keratin, type I cuticular Ha3-II)
- UPP2 (uridine phosphorylase 2)
- A0A286ZZR0
- LOC110255272 (keratin, type I cytoskeletal 14-like)
- NRP1 (neuropilin 1)
- KRT32 (keratin 32)
- A0A8W4FGQ6
- LOC102164968 (keratin, type II cytoskeletal 6C)
- KRT80 (keratin 80)
- LOC100626722 (keratin, type II cytoskeletal 7)
- KRT35 (keratin 35)
- LOC100737030 (keratin, type I cytoskeletal 42)
- FBF1 (Fas binding factor 1)
- F1S0J5
- LOC110256008 (keratin-associated protein 3-3)
- LOC110256282
- TCHP
- LMNB1 (lamin B1)
- KRTAP3-1 (keratin associated protein 3-1)
- KRTAP29-1 (keratin associated like protein 29-1)
- LOC102164863 (keratin, high-sulfur matrix protein, B2D)
- KRT1 (keratin 1)
- A0A8W4FEI7
- A0A287ALM4
- LOC100517674 (uncharacterized LOC100517674)
- KRT24 (keratin 24)
- LOC100524022 (keratin, type II cuticular Hb5)
- LOC102160031 (uncharacterized LOC102160031)
- GPER1 (G protein-coupled estrogen receptor 1)

GO term: intermediate filament
A cytoskeletal structure that forms a distinct elongated structure, characteristically 10 nm in diameter, that occurs in the cytoplasm of eukaryotic cells. Intermediate filaments form a fibrous system, composed of chemically heterogeneous subunits and involved in mechanically integrating the various components of the cytoplasmic space. Intermediate filaments may be divided into five chemically distinct classes: Type I, acidic keratins; Type II, basic keratins; Type III, including desmin, vimentin and others; Type IV, neurofilaments and related filaments; and Type V, lamins.
Identifier: GO:0005882
Parent terms: is a polymeric cytoskeletal fiber; part of intermediate filament cytoskeleton
Child terms with annotated genes: lamin filament (2); neurofilament (5); keratin filament (93); type III intermediate filament (2)
